Organism: Mus musculus
Source: SMPDB, Enrichment Map gene sets
Note: members projected from human orthologs

Genes (13):
Gpt, Ass1, Got2, Glud1, Slc1a5, Gls2, Asl, Otc, Cps1, Arg1, Slc25a15, Slc25a12, Slc1a4

Pathway: Ornithine Transcarbamylase Deficiency (OTC Deficiency)
Identifier: SMP0000205
